Phenotype: organelle organization biogenesis variant
Species: Caenorhabditis elegans
Database: WormBase phenotype annotations
Description: Intracellular membrane bound compartments vary in shape or size from that observed in control animals.
Identifier: WBPhenotype:0001344
Parent terms: is a cell organization biogenesis variant
Child terms with annotated genes: nuclear positioning variant (332); cytoskeleton organization biogenesis variant (356); endosome biogenesis variant (10); organelle fusion defective (1); fat associated bodies variant (64); centrosome biogenesis variant (30); endocytic recycling compartment organization and biogenesis defective (4); lysosome-related organelle biogenesis variant (4); mitochondrial content variant (18); fibrous body-membranous organelle (FB-MO) assembly variant (2)
Further genes annotated only to more specific terms: 717

Genes whose perturbation gives this phenotype (6):
- glo-3 (Gut granule LOss): (allele) WBPaper00032168
- nuo-6 (NADH dehydrogenase): (allele) WBPaper00042217
- spe-10 (Palmitoyltransferase spe-10): (allele) WB:WBVar00087793
- spe-4 (Presenilin spe-4): (allele) WB:WBVar00087779
- spe-5 (V-type proton ATPase subunit B 2): (allele) WB:WBVar00087791
- unc-116 (Kinesin heavy chain): (RNAi) WBPaper00041921
